GO term: neuropeptide hormone activity
Species: Danio rerio
Database: Gene Ontology annotations
Description: The action characteristic of a neuropeptide hormone, any peptide hormone that acts in the central nervous system. A neuropeptide is any of several types of molecules found in brain tissue, composed of short chains of amino acids; they include endorphins, enkephalins, vasopressin, and others. They are often localized in axon terminals at synapses and are classified as putative neurotransmitters, although some are also hormones.
Identifier: GO:0005184
Synonyms: neurohormone
Parent terms: is a hormone activity; is a neuropeptide activity
Child terms with annotated genes: neurohypophyseal hormone activity (1)
Aspect: molecular function
Evidence codes: IBA biological aspect of ancestor; IDA direct assay; IEA electronic annotation; ISS sequence or structural similarity

Genes annotated directly (3):
- agrp (agouti related neuropeptide): enables, IDA PMID:14709799; IBA
- gal (galanin and GMAP prepropeptide): enables, ISS; IBA
- spx (spexin hormone): enables, IEA; ISS; ISS PMID:17284679

Genes annotated directly: enables, IEA (5):
cart1, cart3, si:ch211-191i18.4, nts, vgf

Genes annotated directly: enables, IEA; IBA (4):
- ccka (cholecystokinin a)
- si:dkey-175g6.2 (si:dkey-175g6.2)
- vipb (vasoactive intestinal peptide b)
- vip (vasoactive intestinal peptide)

Genes annotated directly: enables, IBA (8):
- gall (galanin-like)
- grp (gastrin-releasing peptide)
- nmba (neuromedin Ba)
- npy (neuropeptide Y)
- oxt (oxytocin)
- pyya (peptide YYa)
- pyyb (peptide YYb)
- sst6.2 (somatostatin 6.2)
